GO term: tyrosine-tRNA ligase activity
Species: Mus musculus
Database: Gene Ontology annotations
Description: Catalysis of the reaction: L-tyrosine + ATP + tRNA(Tyr) = L-tyrosyl-tRNA(Tyr) + AMP + diphosphate + 2 H+.
Identifier: GO:0004831
Synonyms: tyrosyl-tRNA synthetase activity
Parent terms: is a aminoacyl-tRNA ligase activity
Aspect: molecular function
Evidence codes: IBA biological aspect of ancestor; IEA electronic annotation; ISO sequence orthology; ISS sequence or structural similarity

Genes annotated directly (2):
- Yars1 (tyrosyl-tRNA synthetase 1): enables, IEA; ISS; IBA; ISO
- Yars2 (tyrosyl-tRNA synthetase 2 (mitochondrial)): enables, IEA; IBA; ISO
